Organism: Mus musculus
Source: miEAA, GO Annotations indirect mature

microRNAs (13):
- mmu-let-7b-5p
- mmu-miR-149-5p
- mmu-miR-15a-5p
- mmu-miR-17-5p
- mmu-miR-1894-5p
- mmu-miR-223-3p
- mmu-miR-24-3p
- mmu-miR-3473c
- mmu-miR-381-3p
- mmu-miR-3971
- mmu-miR-539-3p
- mmu-miR-590-3p
- mmu-miR-692

microRNA set: blood coagulation, intrinsic pathway (GO:0007597)
